Transcription factor: HES1 (hes family bHLH transcription factor 1)
Species: Homo sapiens
Database: ChEA3 tissue library, brain
Content: genes co-expressed with the factor in samples of this tissue

Co-expressed genes (300):
DMRTA2, RPL31P57, GSTA5, U66059.29, OR6Q1, GOLGA2P9, RP4-639J15.2, SLC25A3P1, H2AZ1, EMX2, PRSS59P, MARCKSL1P2, OR4K7P, GLI3, OR51F2, RP13-644M16.2, RP11-408E1.1, FGFR3P6, TMEM68, RP11-259P15.4, TFAP2C, STX8P1, RP11-93H10.1, AC006042.8, RP3-520B18.1,
FAM110D, IFNWP15, AC013267.1, RTTN, PTBP2, RP11-33E15.1, NIPA2P2, MS4A18, MIXL1, ZNF519P1, CCAR1, AC019185.2, CKS2, FOXG1, RP11-200A13.1, TAS2R2, RP11-351O1.4, RP11-567B20.1, AC004062.2, CDON, RP6-186E3.1, OTUD6A, DOCK11P1, CNTRL, RP11-398A8.1,
MTCO3P1, CTD-2336O2.2, KLRK1, LCN1P2, SYNE2, KRTAP1-4, RPL12P46, CH17-60O17.1, RP11-357E16.1, RP11-1113L8.7, MIR1915HG, IGLVIV-59, LL22NC03-48A11.14, OR7E130P, AC009237.13, C6orf132, IGKV6D-41, IGLC5, SEPTIN14P12, RP11-793L10.1, RP4-630C24.1, TRBV22OR9-2, RP11-505P4.5, RP11-406A20.5, RP11-485B17.3,
PGBD4P6, OR10AG1, RP11-421N10.1, AC114755.2, RP11-408E5.8, RP4-655L22.5, RP11-790I12.4, IGKV6D-21, OR51A2, RP11-529O20.2, RP13-77O11.8, SSX15P, CYCSP53, RBMY2UP, IGHEP1, RP11-700E23.3, B4GALNT2P1, RP11-317O24.3, AC015818.6, KIR2DS3, RP11-768G3.1, RP5-1004I9.2, RP5-1014O16.10, CTD-2331H12.9, LINC03052,
CTD-2358C21.2, SPRR2C, RP11-552J9.12, RP11-473E1.1, DBET, OR5BM1P, RP11-427G18.1, RP11-552J9.11, IGLV3-7, MTND4LP12, RP4-813F11.3, RP11-744J10.2, IGHVII-78-1, IGHV1-68, RP11-324E6.4, CDY2B, IGKV2-14, DASS-397D15.5, MTND4LP31, PTMAP6, MRPS5P3, PPBPP1, RP3-481F12.1, IGKV2-4, RP1-81D8.6,
IGKV2-36, RP11-467L19.6, RP11-552E4.4, AC007274.5, TSPY21P, CTD-3216D2.4, RP11-651H2.1, ZNF619P1, RP11-370P15.1, POLR2LP1, GU182357.5, CH17-184J24.3, CH17-184J24.4, CH17-220P3.1, CH17-220P3.2, CH17-220P3.3, ZNF736P4Y, GU182360.3, KRT18P53, TSPY16P, ZYXP1, RP11-395E19.5, IGLJ4, RP11-586K12.7, IGKV3D-34,
IGHD2OR15-2A, IGHD2OR15-2B, TRAJ50, AC005042.1, AC006499.9, AC008622.1, AC010518.2, AC011380.1, AC012363.1, AC016734.1, AC022210.1, AC026449.1, AC055866.1, AC063956.1, AC063956.2, AC069499.1, AC073130.2, AC098784.1, AC104581.1, AC105009.1, AL135842.1, AL138751.1, AL158839.1, AL162426.1, AL356135.1,
AP001888.1, CH17-184J24.5, CR759815.1, CR847794.1, CT476828.15, CT476828.7, CT476828.8, GU182339.12, GU182339.6, GU182343.5, GU182347.12, GU182352.6, GU182354.3, GU182354.5, GU182358.3, IGHD1-1, IGHD1-14, IGHD1-20, IGHD1-26, IGHD1-7, IGHD1OR15-1A, IGHD1OR15-1B, IGHD2-15, IGHD2-2, IGHD2-21,
IGHD2-8, IGHD3-16, IGHD3-22, IGHD3-3, IGHD3-9, IGHD4-11, IGHD4-17, IGHD4-23, IGHD4-4, IGHD4OR15-4A, IGHD4OR15-4B, IGHD5-12, IGHD5-18, IGHD5-24, IGHD5-5, IGHD5OR15-5A, IGHD5OR15-5B, IGHD6-13, IGHD6-19, IGHD6-25, IGHD6-6, IGHD7-27, IGHVIII-22-2, MICG, NMTRS-TGA3-1,
RP1-66C13.2, RP11-145M9.2, RP11-157B13.10, RP11-324E6.8, RP11-467N20.8, RP4-655C5.7, RP6-166C19.18, RP6-166C19.23, TEX28P1, TEX28P2, TRBD1, TRDD1, TRDD2, TRDD3, USP9YP24, VN1R105P, WI2-1043J20.1, XXBAC-BCX105G6.11, ZNF736P12Y, GU182353.5, GU182355.5, IGLV3-30, RP11-1437A8.2, IGHJ1P, IGHV3-54,
RP5-1193P9.2, AL049872.1, IGHV1-12, ELOCP12, ELOCP6, GU182338.2, CH17-60O17.6, RP11-417P24.1, IGLV3-26, RP11-443C10.3, AC018902.1, IGHV1-14, IGHVII-62-1, USP9YP33, RP5-891H21.1, CDY8P, IGHVII-67-1, RP11-453N3.7, RP11-147B8.3, RP11-275O4.4, RAB9AP1, RAB9AP3, RP3-406C18.1, RP11-468N14.3, RP11-564H18.1,
RP11-378N18.1, IGHV3-65, AC078974.2, RP5-1021I20.7, REXO1L5P, AC007322.5, IGHV3-50, RP11-265D20.1, RP11-483E23.5, REXO1L9P, RP1-197O17.3, IGHV3-60, RP11-390C19.1, MTND1P1, RP11-539E17.3, RPL7AP13, ELOCP35, TRBJ2-1, RP11-101P17.14, USP9YP17, CTHRC1P1, OPN1MW2, TSPY18P, TSPY19P, RP11-163I18.2
